# normal 1,3-beta-D-glucan synthase activity during vegetative growth

Organism: Schizosaccharomyces pombe
Source: PomBase single-locus phenotype annotations

A molecular function phenotype in which the observed rate of 1,3-beta-D-glucan synthase activity is normal (i.e. indistinguishable from wild type) during the vegetative growth phase of the life cycle.

Genes whose perturbation gives this phenotype (2):
- bgs2 (spore wall 1,3-beta-glucan synthase catalytic subunit Bgs2): bgs2::his3 (disruption, Null, Enzyme assay data) PMID:11069657; bgs2+ (wild_type, Overexpression, Enzyme assay data) PMID:11069657
- bgs4 (cell wall and secondary septum 1,6 branched 1,3-beta-glucan synthase catalytic subunit Bgs4): pbr1-6 (amino_acid_mutation, Not assayed or wild type, Other) PMID:21115488; pbr1-8 (amino_acid_mutation, Not assayed or wild type, Other) PMID:21115488

Identifier: FYPO:0004893
Parent terms: is a normal 1,3-beta-D-glucan synthase activity
